GO term: cranial nerve development
Species: Rattus norvegicus
Database: Gene Ontology annotations
Description: The process whose specific outcome is the progression of the cranial nerves over time, from its formation to the mature structure. The cranial nerves are composed of twelve pairs of nerves that emanate from the nervous tissue of the hindbrain. These nerves are sensory, motor, or mixed in nature, and provide the motor and general sensory innervation of the head, neck and viscera. They mediate vision, hearing, olfaction and taste and carry the parasympathetic innervation of the autonomic ganglia that control visceral functions.
Identifier: GO:0021545
Parent terms: is a nerve development
Child terms with annotated genes: olfactory nerve development (9); optic nerve development (30); oculomotor nerve development (5); trochlear nerve development (3); trigeminal nerve development (13); abducens nerve development (2); facial nerve development (13); vestibulocochlear nerve development (12); glossopharyngeal nerve development (5); vagus nerve development (3); hypoglossal nerve development (1); cranial nerve morphogenesis (33); cranial nerve maturation (3); lateral line nerve development (1); cranial ganglion development (6)
Aspect: biological process
Evidence codes: IBA biological aspect of ancestor; IEA electronic annotation; ISO sequence orthology

Genes annotated directly (4):
- Ephb1 (Eph receptor B1): acts upstream of or within, ISO
- Chd7 (chromodomain helicase DNA binding protein 7): involved in, IBA; IEA; ISO
- Slc1a3 (solute carrier family 1 member 3): acts upstream of or within, ISO
- Erbb3 (erb-b2 receptor tyrosine kinase 3): acts upstream of or within, ISO

Further genes annotated to more specific terms (74):
Ackr3 Adarb1 Atoh7 Atp8b1 Cacna1b Cacna1c Cacna1d Chrnb2 Cited2 Cngb1 Ctnnb1 Dcc Dmd Drgx Egr2 Ephb2 Ext1 Gli3 Hes1 Hes3 Hoxa1 Hoxa3 Hoxb1 Hoxb2 Hoxb3
Hoxd3 Isl1 Kcna1 Kcna2 Kcna3 Kcnc1 Kcnc2 Kcnc3 Kcnc4 Kcnj10 LOC100360522 Lpar1 Mafb Nav2 Ndp Neurog1 Nkx2-2 Npr2 Nrp1 Nrp2 Ntrk1 Pax2 Phox2a Phox2b Plxna1
Plxna3 Plxna4 Pou4f1 Pou4f3 Rpl24 Rplp1 Rtn4 Sall1 Scn11a Scn2a Scn8a Sema3a Sema3f Six1 Six4 Slc24a4 Slc25a46 Slc38a8 Slitrk6 Smo Tbx1 Tfap2a Tifab Tmem126a
